channel inhibitor activity
Mus musculus, Gene Ontology annotations

Binds to and stops, prevents, or reduces the activity of a channel.

Identifier: GO:0016248
Parent terms: is a channel regulator activity; is a transporter inhibitor activity
Child terms with annotated genes: ion channel inhibitor activity (52)
Aspect: molecular function
Evidence codes: IEA electronic annotation; ISO sequence orthology

Genes annotated directly (3):
- Nedd4 (neural precursor cell expressed, developmentally down-regulated 4): enables, IEA; ISO
- Slc15a1 (solute carrier family 15 (oligopeptide transporter), member 1): enables, ISO
- Bcl2 (B cell leukemia/lymphoma 2): enables, IEA; ISO

Further genes annotated to more specific terms (51):
Calm3, Ywhae, Pcsk9, Kcna5, Gstm7, Ano9, Kcnk2, Stx1a, Wwp2, Calm1, Wnk2, Vamp8, Nedd4l, Slc30a1, Tnni3, Phpt1, Stoml1, Stk39, Commd1, Mcub, Tmc7, Cav1, Micu1, Itpr1, Cftr,
Prkacb, Wnk1, Stoml3, Cav3, Rrad, Lynx1, Stom, Lamp1, Camk2d, Scn3b, Scn1b, Fkbp1b, Stx8, Ddi2, Calm2, Wnk3, Lamp2, Pacsin3, Rack1, Ensa, Oxsr1, Vti1b, Prkaca, Stx7, Wnk4,
Kcne4
